Relations of Homo sapiens CDIPT in curated interaction databases, through Pathway Commons

CDIPT interacts with ABI2 (DIP) [PMID 24357318]; AGO4 (IntAct) [PMID 19167051]; APP (BioGRID) [PMID 21832049]; AQP2 (IntAct/BioGRID) [PMID 32296183]; AQP6 (IntAct/BioGRID) [PMID 32296183]; ARF6 (BioGRID) [PMID 34079125]; ARL13B (IntAct/BioGRID) [PMID 32296183]; ATG9A (BioGRID) [PMID 34369648]; ATP2A2 (DIP) [PMID 24357318]; ATP6V0E1 (IntAct/BioGRID) [PMID 32296183]; B2M (IntAct) [PMID 28169297]; BRD4 (IntAct) [PMID 22761572]; BRK1 (DIP) [PMID 24357318]; BSND (IntAct/BioGRID) [PMID 32296183]; C11orf52 (BioGRID) [PMID 34079125]; CAPZA2 (IntAct/BioGRID) [PMID 26496610]; CCNF (BioGRID) [PMID 36114006]; CD79A (IntAct/BioGRID) [PMID 32296183]; CGRRF1 (IntAct/BioGRID) [PMID 32296183]; CIC (BioGRID) [PMID 29844126]; CISD2 (IntAct/BioGRID) [PMID 32296183]; CLEC16A (BioGRID) [PMID 36538041]; CLN5 (BioGRID) [PMID 23464991]; CLPP (BioGRID) [PMID 32628020]; COIL (BioGRID) [PMID 34079125].
CDIPT interacts with COPS5 (BioGRID) [PMID 31950832]; CPLX4 (IntAct/BioGRID) [PMID 32296183]; CTDP1 (IntAct/BioGRID) [PMID 31240132]; CTSL (BioGRID) [PMID 34709727]; CYB561 (IntAct/BioGRID) [PMID 32296183]; CYB5R3 (IntAct/BioGRID) [PMID 32296183]; CYFIP1 (DIP) [PMID 24357318]; DARS2 (IntAct/BioGRID) [PMID 32296183]; DDRGK1 (BioGRID) [PMID 32807901]; DPP4 (BioGRID) [PMID 34709727]; DSCC1 (IntAct/BioGRID) [PMID 28514442, 33961781]; DST (DIP) [PMID 24357318]; DUSP7 (BioGRID) [PMID 28675297]; DYRK4 (IntAct) [PMID 23602568]; EBP (IntAct/BioGRID) [PMID 32296183]; ECH1 (IntAct) [PMID 29426014]; EGFR (BioGRID) [PMID 24797263]; ERGIC3 (IntAct/BioGRID) [PMID 32296183]; ESR2 (BioGRID) [PMID 29509190]; EVA1C (BioGRID) [PMID 33961781]; EVI2B (IntAct/BioGRID) [PMID 32296183]; EXD2 (BioGRID) [PMID 32877691]; EZH2 (BioGRID) [PMID 36517590]; FAM209A (IntAct/BioGRID) [PMID 32296183]; FCER1G (BioGRID) [PMID 32296183].
CDIPT interacts with FCGR2A (IntAct/BioGRID) [PMID 32296183]; FFAR1 (BioGRID) [PMID 33961781]; FFAR2 (IntAct/BioGRID) [PMID 32296183]; FKBP7 (IntAct/BioGRID) [PMID 32296183]; GJB1 (IntAct/BioGRID) [PMID 32296183]; GJD3 (BioGRID) [PMID 34079125]; GOLM1 (IntAct/BioGRID) [PMID 32296183]; GPAT4 (BioGRID) [PMID 35271311]; GPR101 (IntAct/BioGRID) [PMID 32296183]; GPR151 (IntAct/BioGRID) [PMID 32296183]; GPR152 (IntAct/BioGRID) [PMID 32296183]; GPR173 (BioGRID) [PMID 33961781]; GPR45 (BioGRID) [PMID 33961781]; GPX8 (IntAct/BioGRID) [PMID 32296183]; GRWD1 (BioGRID) [PMID 29991511]; HIPK4 (IntAct) [PMID 23602568]; HNF4A (BIND) [PMID 14988562]; HSCB (IntAct/BioGRID) [PMID 28380382]; HSD17B13 (IntAct/BioGRID) [PMID 32296183]; HSD3B7 (BioGRID) [PMID 34079125]; HYAL1 (BioGRID) [PMID 33961781]; IER3IP1 (IntAct/BioGRID) [PMID 32296183]; IFITM3 (BioGRID) [PMID 34709727]; IGFBP6 (IntAct/BioGRID) [PMID 32296183]; ILK (IntAct/BioGRID) [PMID 23455922].
CDIPT interacts with IQCB1 (IntAct/BioGRID) [PMID 21565611]; JAGN1 (IntAct/BioGRID) [PMID 32296183]; KCNK1 (IntAct/BioGRID) [PMID 32296183]; KIR2DL3 (IntAct/BioGRID) [PMID 32296183]; KRT18 (DIP) [PMID 24357318]; KRT19 (DIP) [PMID 24357318]; KRT8 (DIP) [PMID 24357318]; LAMTOR1 (BioGRID) [PMID 34079125]; LCP1 (DIP) [PMID 24357318]; LGALS9 (BioGRID) [PMID 31995728]; LIMA1 (DIP) [PMID 24357318]; LMBR1L (BioGRID) [PMID 31073040]; LNPK (BioGRID) [PMID 34079125]; LNX1 (IntAct/BioGRID) [PMID 32296183]; LRRK2 (IntAct) [PMID 31046837]; MAD2L2 (BioGRID) [PMID 30022168]; MAPK6 (IntAct/BioGRID) [PMID 26972000]; MAPT (IntAct) [PMID 35063084]; MFF (IntAct/BioGRID) [PMID 32296183]; MGST3 (IntAct/BioGRID) [PMID 32296183]; MMS19 (BioGRID) [PMID 22678362]; MS4A14 (IntAct/BioGRID) [PMID 32296183]; MTIF3 (IntAct/BioGRID) [PMID 32296183]; MYO18A (DIP) [PMID 24357318]; NAAA (BioGRID) [PMID 33961781].
CDIPT interacts with NAXD (BioGRID) [PMID 33961781]; NCKAP1 (DIP) [PMID 24357318]; NHSL1 (DIP) [PMID 24357318]; NLRX1 (IntAct/BioGRID) [PMID 21903422]; NOS2 (BioGRID) [PMID 23438482]; NR3C1 (BioGRID) [PMID 31182584]; NTRK1 (IntAct/BioGRID) [PMID 35384245]; NTRK3 (IntAct/BioGRID) [PMID 35384245]; NUP155 (BioGRID) [PMID 34079125]; ODF4 (IntAct/BioGRID) [PMID 32296183]; ORC1 (IntAct/BioGRID) [PMID 26496610]; PANX1 (BioGRID) [PMID 34079125]; PCSK9 (BioGRID) [PMID 23085658]; PDE2A (BioGRID) [PMID 33087821]; PEX3 (BioGRID) [PMID 34079125]; PHB1 (BioGRID) [PMID 27025967]; PIK3C2A (DIP) [PMID 24357318]; PLP1 (IntAct/BioGRID) [PMID 32296183]; POLR1E (BioGRID) [PMID 34079125]; POLR1G (BioGRID) [PMID 34079125]; POMK (IntAct/BioGRID) [PMID 32707033]; PPP1R9B (BioGRID) [PMID 35271311]; PSCA (BioGRID) [PMID 32296183]; PTPN1 (BioGRID) [PMID 27432908]; PTPN18 (BioGRID) [PMID 27432908].
CDIPT interacts with RAB5C (BioGRID) [PMID 34079125]; RELL2 (IntAct/BioGRID) [PMID 32296183]; RETREG3 (IntAct/BioGRID) [PMID 32296183]; RIPK4 (IntAct/BioGRID) [PMID 26972000]; RNF123 (BioGRID) [PMID 29676528]; RNF19B (IntAct/BioGRID) [PMID 32296183]; RNF4 (BioGRID) [PMID 29180619]; RPLP1 (IntAct/BioGRID) [PMID 21900206]; RTN3 (IntAct/BioGRID) [PMID 25416956]; SAMD1 (IntAct/BioGRID) [PMID 26496610]; SARM1 (BioGRID) [PMID 21903422]; SCAI (IntAct/BioGRID) [PMID 32296183]; SDCBP (IntAct/BioGRID) [PMID 25416956]; SIGLEC12 (IntAct/BioGRID) [PMID 32296183]; SLC10A6 (IntAct/BioGRID) [PMID 32296183]; SLC16A7 (IntAct/BioGRID) [PMID 32296183]; SLC7A1 (IntAct/BioGRID) [PMID 32296183]; SMAD2 (HPRD) [PMID 19135894]; SMAD4 (HPRD) [PMID 19135894]; SMAP2 (IntAct/BioGRID) [PMID 28514442, 33961781]; SPRTN (BioGRID) [PMID 33567341]; SSH1 (BioGRID) [PMID 28675297]; STAU1 (BioGRID) [PMID 23125841, 36232890]; STK32C (IntAct/BioGRID) [PMID 32707033]; TBC1D32 (BioGRID) [PMID 32060556].
CDIPT interacts with TGOLN2 (BioGRID) [PMID 35696571]; TIMM50 (DIP) [PMID 24357318]; TLCD4 (IntAct/BioGRID) [PMID 32296183]; TMEM170A (BioGRID) [PMID 33961781]; TMPRSS11B (BioGRID) [PMID 34709727]; TMPRSS4 (BioGRID) [PMID 34709727]; TMX2 (IntAct/BioGRID) [PMID 32296183]; TNFRSF1A (IntAct) [PMID 14743216]; TNFRSF1B (IntAct) [PMID 14743216]; TP53 (BioGRID) [PMID 32807901]; TRIM24 (HPRD) [PMID 12096914]; TRIM67 (BioGRID) [PMID 36215168]; TTC5 (IntAct/BioGRID) [PMID 28514442, 33961781]; UBL4A (BioGRID) [PMID 23246001]; UNC93A (IntAct/BioGRID) [PMID 32296183]; UNC93B1 (BioGRID) [PMID 21903422]; UQCC1 (IntAct/BioGRID) [PMID 28514442]; VMA21 (IntAct/BioGRID) [PMID 32296183]; WASF1 (DIP) [PMID 24357318]; WASF2 (DIP) [PMID 24357318]; WASF3 (DIP) [PMID 24357318]; WDR5 (BioGRID) [PMID 33022573]; WWOX (BioGRID) [PMID 30619736]; YTHDF1 (IntAct/BioGRID) [PMID 28514442, 33961781].